Gene set: TKT
Species: Homo sapiens
Database: Enrichr library BioPlex 2017
Set type: proteins that physically interact with the named protein or belong to its complex
Resource: http://bioplex.hms.harvard.edu/

Genes (32):
AASDH, ATG2B, C5orf34, CAMK2B, DMWD, DPP9, EIF2AK4, EML4, FIGNL1, GOLGA4, GREB1, HTT, KDM5C, KHNYN, LCMT2, MED17, MED20, MOCOS, PLEC, POLA2, POTEF, SMG8, SPC25, STIL, TBC1D4,
TBL1X, TRAPPC8, TRIM32, TUBA4A, WDR19, WDR41, WDR54
